Organism: Homo sapiens
Source: Rat Genome Database Pathway Ontology annotations
Evidence codes: TAS traceable author statement

Genes annotated directly (1):
- CYP19A1 (cytochrome P450 family 19 subfamily A member 1): TAS PMID:18695261

Pathway: aromatase inhibitor pathway
Aromatase inhibitors block the last step of estrogen biosynthesis. They can be classified into first-, second- and third-generation drugs. Depending on whether they inactivate the aromatase complex irreversibly or reversibly, they can be further subdivided into type I and II, respectively. Currently, third generation drugs are being used.
Identifier: PW:0000836
Parent terms: is a anti-estrogen drug pathway
